Organism: Danio rerio
Source: Gene Ontology annotations
Aspect: molecular function
Evidence codes: IEA electronic annotation; ISS sequence or structural similarity

Genes annotated directly (2):
- b3gnt5a (UDP-GlcNAc:betaGal beta-1,3-N-acetylglucosaminyltransferase 5a): enables, IEA; ISS
- b3gnt5b (UDP-GlcNAc:betaGal beta-1,3-N-acetylglucosaminyltransferase 5b): enables, IEA; ISS

GO term: lactosylceramide 1,3-N-acetyl-beta-D-glucosaminyltransferase activity
Catalysis of the reaction: a beta-D-Gal-(1->4)-beta-D-Glc-(1<->1)-Cer(d18:1(4E)) + UDP-N-acetyl-alpha-D-glucosamine = a beta-D-GlcNAc-(1->3)-beta-D-Gal-(1->4)-beta-D-Glc-(1<->1)-Cer(d18:1(4E)) + H+ + UDP.
Identifier: GO:0047256
Parent terms: is a acetylglucosaminyltransferase activity
